# RP11-140H17.1

Organism: Homo sapiens
Source: miEAA, NPInter mature

microRNAs (7):
hsa-miR-200c-3p hsa-miR-204-3p hsa-miR-106a-3p hsa-miR-200b-5p hsa-miR-211-3p hsa-miR-670-5p hsa-miR-429
